# RESERPINE

Organism: Homo sapiens
Source: Enrichr library DGIdb Drug Targets 2024
Set type: protein targets of a drug or compound
Resource: https://dgidb.org/

Genes (22):
ATAD5, GMNN, MPHOSPH8, GNRH1, TAC1, PTGS2, LPL, TYMS, LTF, CYP3A4, AR, SLC18A2, TRPV1, HGF, ABCB1, NT5E, BAZ2B, KDM4A, THPO, EHMT2, CBX1, KCNH2
